Organism: Homo sapiens
Source: Alliance of Genome Resources disease annotations
Evidence codes: IAGP association of genotype and phenotype; IEA electronic annotation

Associated genes (1):
- MOCOS (molybdenum cofactor sulfurase): implicated via orthology, IEA based on Mocos (Mmu) | implicated, IAGP

Disease: xanthinuria type II
A xanthinuria characterized by deficiency of xanthine dehydrogenase and aldehyde oxidase that has material basis in homozygous or compound heterozygous mutation in the MOCOS gene on chromosome 18q12.
Identifier: DOID:0070453
Synonyms: combined deficiency of xanthine dehydrogenase and aldehyde oxidase; MOCOS-RELATED CONDITION; XAN2; xanthinuria type 2
Parent terms: is a xanthinuria
